microRNA set: ZNF407
Species: Homo sapiens
Database: miEAA, miRTarBase mature

microRNAs (2):
hsa-miR-218-5p, hsa-miR-9-5p
